Organism: Homo sapiens
Source: Harmonizome dataset GO Biological Process Annotations 2025
Set type: biological process
Association: gene-biological process associations from curated gene annotations
Measurement: association by literature curation

Genes (8):
- EPOR (erythropoietin receptor)
- KIT (KIT proto-oncogene, receptor tyrosine kinase)
- STAT5B (signal transducer and activator of transcription 5B)
- MT1X (metallothionein 1X)
- MT2A (metallothionein 2A)
- RHEX (regulator of hemoglobinization and erythroid cell expansion)
- JAK2 (Janus kinase 2)
- EPX (eosinophil peroxidase)

Set: cellular response to erythropoietin
Any process that results in a change in state or activity of a cell (in terms of movement, secretion, enzyme production, gene expression, etc.) as a result of an erythropoietin stimulus. (Gene Ontology, GO_0036018)
Link: http://amigo.geneontology.org/amigo/term/GO:0036018
